PD084455
Homo sapiens, Probes & Drugs

Targets (4):
- AURKA (aurora kinase A): biochemical pActivity 5.84
- MAPK1 (mitogen-activated protein kinase 1): biochemical pActivity 8.52
- GSK3B (glycogen synthase kinase 3 beta): biochemical pActivity 6.12
- CDK2 (cyclin dependent kinase 2): biochemical pActivity 6.68
